# regulation of MyD88-dependent toll-like receptor signaling pathway

Organism: Homo sapiens
Source: Gene Ontology annotations
Aspect: biological process
Evidence codes: IEA electronic annotation; ISS sequence or structural similarity

Any process that modulates the frequency, rate, or extent of MyD88-dependent toll-like receptor signaling pathway.

Genes annotated directly (2):
- IRF1 (interferon regulatory factor 1): involved in, ISS; IEA
- IRF7 (interferon regulatory factor 7): involved in, ISS; IEA

Further genes annotated to more specific terms (7):
- CCDC134 (coiled-coil domain containing 134)
- CD300A (CD300a molecule)
- CD300LF (CD300 molecule like family member f)
- SMAD6 (SMAD family member 6)
- SMURF1 (SMAD specific E3 ubiquitin protein ligase 1)
- SMURF2 (SMAD specific E3 ubiquitin protein ligase 2)
- TGFB1 (transforming growth factor beta 1)

Identifier: GO:0034124
Synonyms: regulation ofMyD88-dependent TLR signaling pathway; regulation ofMyD88-dependent toll-like receptor signalling pathway
Parent terms: is a regulation of toll-like receptor signaling pathway
Regulates: regulates MyD88-dependent toll-like receptor signaling pathway
Child terms with annotated genes: negative regulation of MyD88-dependent toll-like receptor signaling pathway (6); positive regulation of MyD88-dependent toll-like receptor signaling pathway (1)
